Relations of Homo sapiens GTF3C2-AS1 in curated interaction databases, through Pathway Commons

GTF3C2-AS1 interacts with TRIM25 (BioGRID) [PMID 29117863].